regulation of connective tissue replacement
Homo sapiens, Gene Ontology annotations

Any process that modulates the frequency, rate or extent of connective tissue replacement.

Identifier: GO:1905203
Parent terms: is a regulation of tissue remodeling
Regulates: regulates connective tissue replacement
Child terms with annotated genes: negative regulation of connective tissue replacement (2); positive regulation of connective tissue replacement (11)
Aspect: biological process
Evidence codes: ISS sequence or structural similarity

Genes annotated directly (1):
- RUNX1 (RUNX family transcription factor 1): involved in, ISS

Shown not to apply (2):
- MIR199A1 (microRNA 199a-1)
- MIR199B (microRNA 199b): involved in, ISS

Further genes annotated to more specific terms (13):
- GATA4 (GATA binding protein 4)
- MIR15B (microRNA 15b)
- MIR16-1 (microRNA 16-1)
- MIR17 (microRNA 17)
- MIR195 (microRNA 195)
- MIR199A1 (microRNA 199a-1)
- MIR214 (microRNA 214)
- MIR34A (microRNA 34a)
- MIR34B (microRNA 34b)
- MIR34C (microRNA 34c)
- PPARG (peroxisome proliferator activated receptor gamma)
- ROCK1 (Rho associated coiled-coil containing protein kinase 1)
- ROCK2 (Rho associated coiled-coil containing protein kinase 2)
